microRNA set: ZNF85
Species: Homo sapiens
Database: miEAA, miRTarBase mature

microRNAs (77):
hsa-miR-1304-3p, hsa-miR-5580-3p, hsa-miR-6890-3p, hsa-miR-4694-3p, hsa-miR-4518, hsa-miR-4784, hsa-miR-143-5p, hsa-miR-6841-5p, hsa-miR-522-3p, hsa-miR-6894-3p, hsa-miR-4747-5p, hsa-miR-3150b-3p, hsa-miR-4638-5p, hsa-miR-6858-5p, hsa-miR-657, hsa-miR-6817-5p, hsa-miR-1225-3p, hsa-miR-130b-5p, hsa-miR-224-3p, hsa-miR-6504-5p, hsa-miR-4251, hsa-miR-1253, hsa-miR-3924, hsa-miR-1470, hsa-miR-4772-3p,
hsa-miR-6823-5p, hsa-miR-6762-3p, hsa-miR-204-3p, hsa-miR-6887-3p, hsa-miR-6506-5p, hsa-miR-4666a-5p, hsa-miR-3183, hsa-miR-4753-3p, hsa-miR-192-5p, hsa-miR-1915-5p, hsa-miR-3665, hsa-miR-1246, hsa-miR-4284, hsa-miR-5589-3p, hsa-miR-1266-5p, hsa-miR-26b-5p, hsa-miR-4314, hsa-miR-3192-5p, hsa-miR-6769a-3p, hsa-miR-6826-3p, hsa-miR-3124-3p, hsa-miR-647, hsa-miR-6841-3p, hsa-miR-3064-5p, hsa-miR-3944-5p,
hsa-miR-4723-3p, hsa-miR-3141, hsa-miR-4715-3p, hsa-miR-1307-3p, hsa-miR-4289, hsa-miR-4646-5p, hsa-miR-6769b-3p, hsa-miR-510-5p, hsa-miR-4746-3p, hsa-miR-4502, hsa-miR-4329, hsa-miR-4769-3p, hsa-miR-6770-5p, hsa-miR-3692-3p, hsa-miR-4749-3p, hsa-miR-6514-3p, hsa-miR-502-5p, hsa-miR-4279, hsa-miR-215-5p, hsa-miR-604, hsa-miR-6741-3p, hsa-miR-6892-5p, hsa-miR-619-5p, hsa-miR-5196-5p, hsa-miR-4689,
hsa-miR-6761-5p, hsa-miR-6777-3p
